photoreceptor outer segment
Homo sapiens, Harmonizome dataset COMPARTMENTS Curated Protein Localization Evidence Scores

The outer segment of a vertebrate photoreceptor that contains discs of photoreceptive membranes. (Gene Ontology, GO_0001750)

Set type: cellular component
Association: protein-cellular component associations by integrating evidence from manual literature curation
Measurement: association by literature curation

Genes (58):
SPTBN5, RHO, GNB1, RPGR, PPEF2, GNAT2, OCRL, GNAT1, MYO7A, PDE6B, ABCA4, PROM1, GNGT1, MAK, GUCA1B, RP1L1, GUCA1C, GUCY2D, GUCA1A, GUCY2F, PDE6G, PDE6A, OPN1MW2, DHRS3, PCDH15,
NAPEPLD, OPN1MW, GRK1, TULP1, RP1, OPN1LW, OPN1SW, SHANK2, GNAT3, PTPRK, IFT20, RAB27A, PRKCA, PDC, MYO5A, CNGA1, CNGA3, SAG, USH1C, AHI1, PRPH, PTGS1, ROM1, MYO3B, CACNA1F,
MYRIP, MERTK, ARR3, CDHR1, INHA, IQCB1, CNGB3, PHLPP2
